Organism: Schizosaccharomyces pombe
Source: PomBase single-locus phenotype annotations

Genes whose perturbation gives this phenotype (7):
- cha4 (transcription factor Cha4): cha4delta (deletion, Chromatin immunoprecipitation experiment) PMID:20404084
- clr6 (class 1 histone deacetylase Clr6): clr6-1 (amino_acid_mutation, Not assayed or wild type, Chromatin immunoprecipitation experiment) PMID:16079916; clr6-1 (amino_acid_mutation, Not assayed or wild type, Chromatin immunoprecipitation experiment) PMID:20404084; clr6-1 (amino_acid_mutation, Not assayed or wild type, Western blot assay) PMID:11884604
- pst2 (Clr6 histone deacetylase complex subunit Pst2): pst2delta (deletion, Western blot assay) PMID:12773392
- prw1 (histone chaperone, Clr6 and Rpd3L complex subunit Prw1): prw1delta (deletion, Western blot assay) PMID:12773392
- hat1 (histone acetyltransferase Hat1): hat1delta (deletion, Chromatin immunoprecipitation experiment) PMID:20404084
- hos2 (class 1 histone deacetylase Hos2): hos2delta (deletion, Chromatin immunoprecipitation experiment) PMID:16079916
- sir2 (histone deacetylase, Sirtuin family, NAD-dependent Sir2): sir2delta (deletion, Chromatin immunoprecipitation experiment) PMID:16079916

Further genes annotated to more specific terms (2):
fft3, tor1

Phenotype: increased histone H4-K12 acetylation during vegetative growth
A cellular process phenotype observed in the vegetative growth phase of the life cycle in which the acetylation of lysine at position 12 of histone H4 occurs to a greater extent than normal.
Identifier: FYPO:0007631
Synonyms: increased histone H4K12 acetylation during vegetative growth
Parent terms: is a increased histone acetylation during vegetative growth
Child terms with annotated genes: increased histone H4-K12 acetylation at subtelomere during vegetative growth (3); increased histone H4-K12 acetylation at centromere inner repeat during vegetative growth (1)
